GO term: microtubule sliding
Species: Xenopus laevis
Database: Gene Ontology annotations
Description: The movement of one microtubule along another microtubule.
Identifier: GO:0051012
Synonyms: microtubule translocation
Parent terms: is a microtubule-based movement
Aspect: biological process
Evidence codes: IEA electronic annotation

Genes annotated directly (2):
- pafah1b1.L (platelet activating factor acetylhydrolase 1b regulatory subunit 1 L homeolog): acts upstream of or within, IEA
- pafah1b1.S (platelet activating factor acetylhydrolase 1b regulatory subunit 1 S homeolog): acts upstream of or within, IEA
